Phenotype: Microvesicular hepatic steatosis
Species: Homo sapiens
Database: Human Phenotype Ontology gene annotations
Description: A form of hepatic steatosis characterized by the presence of small, lipid-laden vesicles in the affected hepatocytes.
Identifier: HP:0001414
Synonyms: Microvesicular steatosis
Parent terms: is a Hepatic steatosis

Genes with this phenotype in their diseases (23):
- LYRM4 (LYR motif containing 4): combined oxidative phosphorylation deficiency 19 (OMIM:615595, 1/2)
- LRPPRC (leucine rich pentatricopeptide repeat containing): congenital lactic acidosis, Saguenay-Lac-Saint-Jean type (OMIM:220111)
- SLC25A13 (solute carrier family 25 member 13): neonatal intrahepatic cholestasis due to citrin deficiency (OMIM:605814, 1/1)
- TFAM (transcription factor A, mitochondrial): mitochondrial DNA depletion syndrome 15 (hepatocerebral type) (OMIM:617156, 1/1)
- PIGA (phosphatidylinositol glycan anchor biosynthesis class A): multiple congenital anomalies-hypotonia-seizures syndrome 2 (OMIM:300868, 1/2)
- POLG2 (DNA polymerase gamma 2, accessory subunit): mitochondrial DNA depletion syndrome 16 (hepatic type) (OMIM:618528, 1/1)
- VPS4A (vacuolar protein sorting 4 homolog A): cerebellar hypoplasia-intellectual disability-congenital microcephaly-dystonia-anemia-growth retardation syndrome (OMIM:619273, 1/5)
- TOMM7 (translocase of outer mitochondrial membrane 7): Garg-Mishra progeroid syndrome (OMIM:620601, 1/1)
- MRPL44 (mitochondrial ribosomal protein L44): infantile hypertrophic cardiomyopathy due to MRPL44 deficiency (OMIM:615395, 2/2)
- NEUROG3 (neurogenin 3): congenital malabsorptive diarrhea 4 (OMIM:610370, 1/1)
- MPV17 (mitochondrial inner membrane protein MPV17): mitochondrial DNA depletion syndrome 6 (hepatocerebral type) (OMIM:256810, 14/14)
- JKAMP (JNK1/MAPK8 associated membrane protein): neurodevelopmental disorder with seizures and impaired intellectual and language development (OMIM:621533, 1/1)
- SLC22A5 (solute carrier family 22 member 5): systemic primary carnitine deficiency disease (OMIM:212140, 1/5)
- ACAD9 (acyl-CoA dehydrogenase family member 9): acyl-CoA dehydrogenase 9 deficiency (OMIM:611126)
- YARS1 (tyrosyl-tRNA synthetase 1): neurologic, endocrine, and pancreatic disease, multisystem, infantile-onset 2 (OMIM:619418, 1/2)
- BCS1L (BCS1 ubiquinol-cytochrome c reductase complex chaperone): mitochondrial complex III deficiency nuclear type 1 (OMIM:124000, 2/2)
- POLG (DNA polymerase gamma, catalytic subunit): mitochondrial DNA depletion syndrome 4a (OMIM:203700)
- NGLY1 (N-glycanase 1): Alacrimia-choreoathetosis-liver dysfunction syndrome (ORPHA:404454, occasional)
- CARS2 (cysteinyl-tRNA synthetase 2, mitochondrial): combined oxidative phosphorylation defect type 27 (OMIM:616672, 1/1)
- NAA10 (N-alpha-acetyltransferase 10, NatA catalytic subunit): Ogden syndrome (OMIM:300855, 1/1)
- UNC45A (unc-45 myosin chaperone A): osteootohepatoenteric syndrome (OMIM:619377, 1/4)
- DNAJC19 (DnaJ heat shock protein family (Hsp40) member C19): Dilated cardiomyopathy with ataxia (ORPHA:66634, occasional); 3-methylglutaconic aciduria type 5 (OMIM:610198)
- TRMU (tRNA mitochondrial 2-thiouridylase): acute infantile liver failure due to synthesis defect of mtDNA-encoded proteins (OMIM:613070)
